Phenotype: abnormal opening of the anterior neural tube
Species: Xenopus laevis
Database: Xenbase phenotype annotations
Description: Abnormally open anterior neural tube.
Identifier: XPO:0131750
Synonyms: abnormally open anterior neural tube

Genes whose perturbation gives this phenotype (4):
- cacna1h.L (calcium channel, voltage-dependent, T type, alpha 1H subunit L homeolog): morpholino injection PMID:26489462
- cacna1h.S (calcium channel, voltage-dependent, T type, alpha 1H subunit S homeolog): morpholino injection PMID:26489462
- mtss1.2.L (metastasis suppressor 1, gene 2 L homeolog): morpholino injection PMID:21471152
- mtss1.2.S (metastasis suppressor 1, gene 2 S homeolog): morpholino injection PMID:21471152
